Organism: Macaca mulatta
Source: Gene Ontology annotations
Aspect: cellular component
Evidence codes: IBA biological aspect of ancestor; IEA electronic annotation

Genes annotated directly (2):
- BAZ2A (bromodomain adjacent to zinc finger domain 2A): part of, IBA
- SMARCA5 (SWI/SNF related, matrix associated, actin dependent regulator of chromatin, subfamily a, member 5): part of, IEA

GO term: NoRC complex
An ISWI complex that contains an ATPase subunit of the ISWI family (specifically SNF2H in mammals, which contain two ISWI homologs) and a Tip5 homolog. In mammals, NoRC is involved in regulation of transcription from RNAP I and RNA polymerase III promoters.
Identifier: GO:0090536
Parent terms: is a ISWI-type complex
